Organism: Homo sapiens
Source: Rat Genome Database disease ontology annotations
Evidence codes: EXP inferred from experiment; IAGP association of genotype and phenotype; ISO sequence orthology; ISS sequence or structural similarity

Genes annotated directly (4):
- TCF20 (transcription factor 20): ISS from MouseDO
- INS (insulin): EXP from CTD PMID:18948358
- COL4A5 (collagen type IV alpha 5 chain): IAGP from ClinVar PMID:25741868
- SHANK3 (SH3 and multiple ankyrin repeat domains 3): EXP from CTD PMID:16284256; IAGP from ClinVar; IAGP from OMIM; 13 more

Disease: Phelan-McDermid syndrome
A chromosomal deletion syndrome that has material basis in a deletion, translocation, ring chromosome formation or other structural change of the terminal end of chromosome 22 in the 22q13 region or a disease-causing mutation of the SHANK3 gene and that is characterized by neonatal hypotonia, absent to severely delayed speech, global developmental delay, and minor dysmorphic facial features. Most cases of 22q13.3 deletion syndrome are not inherited with 20% of cases (autosomal dominant) inherited from a parent. The deletion occurs most often as a random event during the formation of reproductive cells (eggs or sperm) or in early fetal development.
Identifier: DOID:0080354
Synonyms: 22q13.3 deletion syndrome; 22q13 deletion syndrome; chromosome 22q13.3 deletion syndrome; monosomy 22q13; monosomy 22q13 syndrome; PHMDS
Parent terms: is a chromosomal deletion syndrome
